mncs
Homo sapiens, Harmonizome dataset GeneRIF Biological Term Annotations

Set type: biological term
Association: gene-biological term associations from literature-supported statements describing functions of genes
Measurement: association by literature curation

Genes (10):
AHRR, BMP2, F3, HPSE, IDO1, JUN, KMT2A, NFKB1, NFKBIA, TNF
